# ascorbate homeostasis (GO:0140576)

Organism: Mus musculus
Source: miEAA, GO Annotations indirect mature

microRNAs (11):
- mmu-miR-10a-5p
- mmu-miR-10b-5p
- mmu-miR-1946a
- mmu-miR-290a-5p
- mmu-miR-292a-5p
- mmu-miR-297a-5p
- mmu-miR-3082-5p
- mmu-miR-3102-5p
- mmu-miR-323-5p
- mmu-miR-339-5p
- mmu-miR-706
